# lichen disease

Organism: Rattus norvegicus
Source: Rat Genome Database disease ontology annotations
Evidence codes: ISO sequence orthology

Conditions in which there is histological damage to the lower epidermis along with a grouped chronic inflammatory infiltrate in the papillary dermis disturbing the interface between the epidermis and dermis. LICHEN PLANUS is the prototype of all lichenoid eruptions. (From Rook et al., Textbook of Dermatology, 4th ed, p398)

Genes annotated directly (1):
- Il6 (interleukin 6): ISO from CTD PMID:18393961

Further genes annotated to more specific terms (26):
Bmp4 Cat Ccl20 Ccr5 Ccr6 Cd40 Cd40lg Cdkn1a Dnmt1 Dnmt3b Eln Flg Hephl1 Ifng Il18 Il1a Il1rn Il2 Mir155 Mir19a Mmp2 Ripk1 Tlr2 Tlr4 Tlr9
Tp53

Identifier: DOID:8574
Synonyms: Licheniform Eruption; licheniform eruptions; Lichenoid Eruption; lichenoid eruptions
Parent terms: is a Papulosquamous Skin Diseases
Child terms with annotated genes: Lichen Sclerosus et Atrophicus (2); lichen planus (24)
